microRNA set: ATF6
Species: Homo sapiens
Database: miEAA, TransmiR Transcription factors precursor

microRNAs (2):
- hsa-mir-12136
- hsa-mir-4485
